# 52 iModulon

Organism: Methylotuvimicrobium buryatense 5GB1
Source: iModulonDB, dataset modulome
Method: independent component analysis of an RNA expression compendium
Expression variance explained: 0.13%

Member genes:
- tatB (EQU24_RS00075): twin-arginine translocase subunit TatB [Intracellular trafficking, secretion, and vesicular transport]
- EQU24_RS00250: hypothetical protein
- EQU24_RS01030: hypothetical protein
- EQU24_RS01055: Tn3 family transposase [Replication, recombination and repair]
- EQU24_RS01155: hypothetical protein
- EQU24_RS01435: hypothetical protein
- EQU24_RS01540: hypothetical protein
- EQU24_RS03435: hypothetical protein
- EQU24_RS04370: ATP-binding cassette domain-containing protein [Carbohydrate transport and metabolism]
- EQU24_RS04380: type II toxin-antitoxin system VapC family toxin [Function unknown]
- EQU24_RS04605: hypothetical protein
- EQU24_RS05305: bifunctional adenosylcobinamide kinase/adenosylcobinamide-phosphate guanylyltransferase [Coenzyme transport and metabolism]
- EQU24_RS06145: hypothetical protein
- EQU24_RS07145: hypothetical protein
- EQU24_RS08030: IS4 family transposase [Replication, recombination and repair]
- EQU24_RS08150: hypothetical protein
- EQU24_RS08265: hypothetical protein
- urtC (EQU24_RS08460): urea ABC transporter permease subunit UrtC [Amino acid transport and metabolism]
- EQU24_RS08490: hypothetical protein
- EQU24_RS08715: hypothetical protein
- EQU24_RS08810: hypothetical protein
- EQU24_RS08840: transposase
- EQU24_RS08855: hypothetical protein [Function unknown]
- EQU24_RS08980: hypothetical protein
- EQU24_RS09155: hypothetical protein
- EQU24_RS10490: hypothetical protein
- EQU24_RS10535: STAS domain-containing protein [Signal transduction mechanisms]
- cas2 (EQU24_RS12125): CRISPR-associated endonuclease Cas2 [Replication, recombination and repair]
- cas1 (EQU24_RS12135): CRISPR-associated endonuclease Cas1 [Replication, recombination and repair]
- csm2 (EQU24_RS12180): type III-A CRISPR-associated protein Csm2 [Replication, recombination and repair]
- EQU24_RS12185: transposase [Replication, recombination and repair]
- EQU24_RS12210: hypothetical protein [Energy production and conversion]
- EQU24_RS12815: cytosolic protein [Function unknown]
- EQU24_RS13040: hypothetical protein
- EQU24_RS13485: hypothetical protein
- EQU24_RS13490: glucose 1-dehydrogenase [Lipid transport and metabolism]
- EQU24_RS13510: plasmid stabilization protein [Function unknown]
- EQU24_RS13620: hypothetical protein
- EQU24_RS13855: hypothetical protein
- EQU24_RS14480: DUF3096 domain-containing protein [Function unknown]
- EQU24_RS14500: hypothetical protein
- EQU24_RS14555: CsbD family protein
- EQU24_RS14760: BON domain-containing protein [Function unknown]
- EQU24_RS14775: hypothetical protein [Function unknown]
- EQU24_RS14930: hypothetical protein
- EQU24_RS15730: hypothetical protein
- EQU24_RS16355: hypothetical protein
- EQU24_RS16380: hypothetical protein
- EQU24_RS17090: hypothetical protein
- EQU24_RS17150: hypothetical protein [Function unknown]
- EQU24_RS17210: 2Fe-2S iron-sulfur cluster binding domain-containing protein [Energy production and conversion]
- EQU24_RS17220: nitrogenase-associated protein [Inorganic ion transport and metabolism]
- EQU24_RS17225: ferredoxin [Energy production and conversion]
- EQU24_RS17235: RnfH family protein [Function unknown]
- EQU24_RS17260: RnfABCDGE type electron transport complex subunit B [Energy production and conversion]
- EQU24_RS17305: 4Fe-4S dicluster domain-containing protein [Energy production and conversion]
- EQU24_RS17325: hypothetical protein [Function unknown]
- EQU24_RS17360: ISKra4 family transposase [Replication, recombination and repair]
- EQU24_RS17375: BrnT family toxin [Function unknown]
- EQU24_RS17510
- EQU24_RS18585: hypothetical protein [Replication, recombination and repair]
- EQU24_RS19095: hypothetical protein
- EQU24_RS19435: hypothetical protein
- EQU24_RS20325: hypothetical protein
- EQU24_RS20565: hypothetical protein
- EQU24_RS20590: hypothetical protein
- EQU24_RS20595: hypothetical protein [Carbohydrate transport and metabolism]
- EQU24_RS20610: ISAs1 family transposase [Replication, recombination and repair]
- EQU24_RS20765: phosphatase PAP2 family protein [Lipid transport and metabolism]
- EQU24_RS20900: hypothetical protein
- EQU24_RS21145: nuclear transport factor 2 family protein [Function unknown]

Category: Uncharacterized
